# ribosome assembly

Organism: Candida albicans SC5314
Source: Gene Ontology annotations
Aspect: biological process
Evidence codes: IEA electronic annotation

The aggregation, arrangement and bonding together of the mature ribosome and of its subunits.

Genes annotated directly (1):
- NIP7 (ribosome biosynthesis protein): acts upstream of or within, IEA

Further genes annotated to more specific terms (20):
CAALFM_C104710CA, CAALFM_C202710CA, CAALFM_C205750WA, CAALFM_C209920WA, CAALFM_C405010WA, CAALFM_C502070CA, CAALFM_C602250WA, CAALFM_CR07080WA, CAALFM_CR10260WA, CSI2, MDN1, MRT4, MTG1, PWP2, RIA1, RPL5, RPS14B, RPS28B, WAL1, YST1

Identifier: GO:0042255
Parent terms: is a membraneless organelle assembly; part of ribosome biogenesis
Child terms with annotated genes: ribosomal large subunit assembly (11); ribosomal small subunit assembly (7); cytosolic ribosome assembly (3); mitochondrial ribosome assembly (2)
